# thrombophilia

Organism: Mus musculus
Source: Alliance of Genome Resources disease annotations
Evidence codes: IEA electronic annotation; TAS traceable author statement

A blood coagulation disease that is characterized by an increased tendency to form clots.

Associated genes (10):
- Cd46 (CD46 antigen, complement regulatory protein): marker via orthology, IEA based on CD46 (Hsa)
- Mthfr (methylenetetrahydrofolate reductase): implicated via orthology, IEA based on MTHFR (Hsa)
- Serpina10 (serine (or cysteine) peptidase inhibitor, clade A (alpha-1 antiproteinase, antitrypsin), member 10): implicated via orthology, IEA based on SERPINA10 (Hsa)
- Fga (fibrinogen alpha chain): implicated via orthology, IEA based on FGA (Hsa)
- F8 (coagulation factor VIII): implicated via orthology, IEA based on F8 (Hsa)
- Thbd (thrombomodulin): implicated, TAS (Thbd<tm2Emc>) PMID:12208873
- Plg (plasminogen): implicated via orthology, IEA based on PLG (Hsa)
- Proc (protein C): implicated via orthology, IEA based on PROC (Hsa)
- F2 (coagulation factor II): implicated via orthology, IEA based on F2 (Rno)
- H2-Aa (histocompatibility 2, class II antigen A, alpha): implicated via orthology, IEA based on HLA-DQA1 (Hsa)

Further genes annotated to more specific terms (22):
- Adamts13 (ADAM metallopeptidase with thrombospondin type 1 motif 13)
- Cd36 (CD36 molecule)
- Elane (elastase, neutrophil expressed)
- F13a1 (coagulation factor XIII, A1 subunit)
- F3 (coagulation factor III, tissue factor)
- F5 (coagulation factor V)
- F7 (coagulation factor VII)
- F9 (coagulation factor IX)
- Gp6 (glycoprotein 6 platelet)
- H2-Ab1 (histocompatibility 2, class II antigen A, beta 1)
- Habp2 (hyaluronic acid binding protein 2)
- Hrg (histidine-rich glycoprotein)
- Il10 (interleukin 10)
- Il6 (interleukin 6)
- Plat (plasminogen activator, tissue)
- Pros1 (protein S (alpha))
- Serpinc1 (serine (or cysteine) peptidase inhibitor, clade C (antithrombin), member 1)
- Serpind1 (serine (or cysteine) peptidase inhibitor, clade D, member 1)
- Serpine1 (serine (or cysteine) peptidase inhibitor, clade E, member 1)
- Tfpi (tissue factor pathway inhibitor)
- Tnf (tumor necrosis factor)
- Vwf (Von Willebrand factor)

Identifier: DOID:2452
Synonyms: hypercoagulabilities; hypercoagulability; hypercoagulability state; thrombophilias
Parent terms: is a blood coagulation disease
Child terms with annotated genes: X-linked thrombophilia due to factor IX defect (1); heparin cofactor II deficiency (1); thrombophilia due to activated protein C resistance (2); thrombophilia due to HRG deficiency (1); thrombophilia due to thrombin defect (4); thrombophilia due to thrombomodulin defect (1); thrombotic thrombocytopenic purpura (6); disseminated intravascular coagulation (16); prothrombin deficiency (2); protein S deficiency (2); antithrombin III deficiency (1); protein C deficiency (2)
